developmental and epileptic encephalopathy 94
Xenopus laevis, Alliance of Genome Resources disease annotations

A developmental and epileptic encephalopathy characterized by onset of multiple seizure types in the first few years of life and associated with poor prognosis and that has material basis in heterozygous mutation in the CHD2 gene on chromosome 15q26.

Identifier: DOID:0081325
Synonyms: CHD2-related disorder; DEE94
Parent terms: is a developmental and epileptic encephalopathy
Evidence codes: IEA electronic annotation

Associated genes (1):
- chd2.L (chromodomain helicase DNA binding protein 2 L homeolog): implicated via orthology, IEA based on CHD2 (Hsa)
